GO term: negative regulation of canonical NF-kappaB signal transduction
Species: Caenorhabditis elegans
Database: Gene Ontology annotations
Description: Any process that stops, prevents, or reduces the frequency, rate or extent of a canonical NF-kappaB signaling cascade.
Identifier: GO:0043124
Synonyms: down regulation of I-kappaB kinase/NF-kappaB cascade; down-regulation of I-kappaB kinase/NF-kappaB cascade; downregulation of I-kappaB kinase/NF-kappaB cascade; inhibition of I-kappaB kinase/NF-kappaB cascade; negative regulation of I-kappaB kinase/NF-kappaB cascade; negative regulation of I-kappaB kinase/NF-kappaB signaling
Parent terms: is a regulation of canonical NF-kappaB signal transduction; is a negative regulation of intracellular signal transduction
Regulates: negatively regulates canonical NF-kappaB signal transduction
Aspect: biological process
Evidence codes: IEA electronic annotation

Genes annotated directly (1):
- kbrl-1 (NF-kappa-B inhibitor-interacting Ras-like protein): involved in, IEA
